Organism: Homo sapiens
Source: Comparative Toxicogenomics Database

Marker or mechanism genes (10):
- SCO2 (synthesis of cytochrome C oxidase 2): PMID 11027508, 16326995
- COX6B1 (cytochrome c oxidase subunit 6B1): OMIM 220110
- SURF1 (SURF1 cytochrome c oxidase assembly factor): OMIM 220110
- MT-TN (mitochondrially encoded tRNA asparagine): OMIM 220110
- SCO1 (synthesis of cytochrome C oxidase 1): OMIM 220110
- MT-TS1 (mitochondrially encoded tRNA serine 1 (UCN)): OMIM 220110
- COX10 (cytochrome c oxidase assembly factor heme A:farnesyltransferase COX10): OMIM 220110
- FASTKD2 (FASTK mitochondrial RNA regulator 2): OMIM 220110
- COX15 (cytochrome c oxidase assembly factor COX15): OMIM 220110
- TACO1 (translational activator of cytochrome c oxidase I): PMID 19503089

Disease: Cytochrome-c Oxidase Deficiency
Identifier: MESH:D030401
